ATP5ME (Homo sapiens): relations recorded in curated interaction databases

ATP5ME interacts with AGO4 (IntAct/BioGRID) [PMID 19167051]; APOOL (BioGRID) [PMID 27499296]; ATP5F1A (IntAct/BioGRID) [PMID 19688755, 26344197, 27499296, 33961781]; ATP5F1B (IntAct/BioGRID) [PMID 19688755, 26344197, 33961781]; ATP5F1C (IntAct/BioGRID) [PMID 19688755, 33961781]; ATP5F1D (IntAct/BioGRID) [PMID 19688755, 26344197, 28514442, 33961781]; ATP5F1E (BioGRID) [PMID 26344197]; ATP5IF1 (BioGRID) [PMID 33961781]; ATP5MF (IntAct) [PMID 19688755]; ATP5MG (IntAct/BioGRID) [PMID 19688755, 26344197, 33961781]; ATP5PB (IntAct/BioGRID) [PMID 19688755, 26344197, 33961781]; ATP5PD (IntAct/BioGRID) [PMID 19688755, 26344197, 31536960, 33961781]; ATP5PF (IntAct/BioGRID) [PMID 19688755, 26344197, 33961781]; ATP5PO (BioGRID) [PMID 26344197, 33961781]; BLK (IntAct/BioGRID) [PMID 25852190]; BMI1 (BioGRID) [PMID 24457600]; BSG (BioGRID) [PMID 34709727]; C15orf48 (BioGRID) [PMID 27499296]; CAV2 (IntAct/BioGRID) [PMID 31980649]; CCDC14 (IntAct/BioGRID) [PMID 26496610]; CERS2 (BioGRID) [PMID 33961781]; CERS6 (BioGRID) [PMID 33961781]; CHMP2B (IntAct/BioGRID) [PMID 30021884]; CIDEB (IntAct/BioGRID) [PMID 32296183]; CLEC16A (BioGRID) [PMID 36538041].
ATP5ME interacts with COQ9 (BioGRID) [PMID 27499296]; CYC1 (BioGRID) [PMID 26344197]; DMAC2L (IntAct) [PMID 19688755]; DNAJC28 (BioGRID) [PMID 33961781]; ERBB3 (IntAct/BioGRID) [PMID 31980649]; ESR2 (BioGRID) [PMID 29509190]; FAM13B (IntAct/BioGRID) [PMID 32203420]; FOS (IntAct/BioGRID) [PMID 20195357]; G3BP1 (IntAct) [PMID 34901782]; GATA4 (BioGRID) [PMID 35182466]; HTR1B (BioGRID) [PMID 33961781]; IFT70B (IntAct/BioGRID) [PMID 27173435]; ILK (IntAct/BioGRID) [PMID 25852190]; IMMP1L (IntAct/BioGRID) [PMID 31617661]; ITFG1 (BioGRID) [PMID 25437307]; ITGA4 (BioGRID) [PMID 22623428]; KIF14 (IntAct/BioGRID) [PMID 26496610]; LARS1 (IntAct/BioGRID) [PMID 30021884]; LRRK2 (IntAct) [PMID 31046837]; MAP1LC3B (BioGRID) [PMID 31006538]; MAPK13 (BioGRID) [PMID 36736316]; MAPT (IntAct) [PMID 35063084]; MOG (BioGRID) [PMID 33961781]; MT-ATP8 (BioGRID) [PMID 33961781]; MTG2 (BioGRID) [PMID 32877691].
ATP5ME interacts with MYC (BioGRID) [PMID 35013218]; MYCN (BioGRID) [PMID 35013218]; NDUFS3 (BioGRID) [PMID 27499296]; NR2F6 (IntAct) [PMID 20195357]; NRP1 (BioGRID) [PMID 34709727]; NTSR1 (BioGRID) [PMID 33961781]; P2RY6 (IntAct/BioGRID) [PMID 30833792]; PARL (IntAct/BioGRID) [PMID 31617661]; PILRB (BioGRID) [PMID 33961781]; PJA2 (BioGRID) [PMID 35918402]; RBM39 (BioGRID) [PMID 28302793]; RER1 (BioGRID) [PMID 26344197]; RNF2 (BioGRID) [PMID 24457600]; RPS16 (BioGRID) [PMID 22939629]; RPS21 (BioGRID) [PMID 22939629]; RXRB (IntAct) [PMID 20195357]; SFXN1 (BioGRID) [PMID 34079125]; SLC15A3 (IntAct/BioGRID) [PMID 30833792]; SLC19A2 (BioGRID) [PMID 33961781]; SLC38A1 (IntAct) [PMID 25561175]; SMAD2 (IntAct/BioGRID) [PMID 20195357]; SMAD4 (BioGRID) [PMID 31932471]; SPG21 (IntAct/BioGRID) [PMID 32296183]; SPRYD4 (BioGRID) [PMID 27499296]; SSBP1 (BioGRID) [PMID 32877691].
ATP5ME interacts with TAF9 (IntAct) [PMID 20195357]; TENT5A (IntAct/BioGRID) [PMID 26496610]; TIMMDC1 (IntAct/BioGRID) [PMID 24344204]; TMEM63B (IntAct/BioGRID) [PMID 26496610]; TNIP2 (BioGRID) [PMID 27609421]; TOMM40 (IntAct/BioGRID) [PMID 26496610]; ULK1 (IntAct/BioGRID) [PMID 32707033]; UNC93B1 (IntAct/BioGRID) [PMID 30833792]; VCAM1 (IntAct/BioGRID) [PMID 19738201, 22623428]; VCP (BioGRID) [PMID 29540532]; VDAC1 (BioGRID) [PMID 26344197]; VDAC2 (BioGRID) [PMID 26344197]; VDAC3 (BioGRID) [PMID 26344197]; ZC3H18 (BioGRID) [PMID 29298432]; ZNF16 (IntAct) [PMID 21874239]; ZRANB1 (BioGRID) [PMID 35944360].
ATP5ME is in a complex with ATP5F1A (IntAct/CORUM) [PMID 12110673, 14681455, 25938092, 26297831]; ATP5F1B (IntAct/CORUM) [PMID 12110673, 14681455, 25938092, 26297831]; ATP5F1C (IntAct/CORUM) [PMID 12110673, 14681455, 25938092, 26297831]; ATP5F1D (IntAct/CORUM) [PMID 12110673, 14681455, 25938092, 26297831]; ATP5F1E (IntAct/CORUM) [PMID 12110673, 14681455, 25938092, 26297831]; ATP5F1EP2 (IntAct) [PMID 14681455, 25938092, 26297831]; ATP5IF1 (CORUM) [PMID 12110673]; ATP5MC1 (IntAct/CORUM) [PMID 12110673, 14681455, 25938092, 26297831]; ATP5MC2 (IntAct) [PMID 14681455, 25938092, 26297831]; ATP5MC3 (IntAct) [PMID 14681455, 25938092, 26297831]; ATP5MF (IntAct/CORUM) [PMID 12110673, 14681455, 25938092, 26297831]; ATP5MG (IntAct/CORUM) [PMID 12110673, 14681455, 25938092, 26297831]; ATP5MGL (IntAct) [PMID 14681455, 25938092, 26297831]; ATP5MJ (IntAct) [PMID 14681455, 25938092, 26297831]; ATP5MK (IntAct) [PMID 14681455, 25938092, 26297831]; ATP5PB (IntAct/CORUM) [PMID 12110673, 14681455, 25938092, 26297831]; ATP5PD (IntAct/CORUM) [PMID 12110673, 14681455, 25938092, 26297831]; ATP5PF (IntAct/CORUM) [PMID 12110673, 14681455, 25938092, 26297831]; ATP5PO (IntAct/CORUM) [PMID 12110673, 14681455, 25938092, 26297831]; MT-ATP6 (IntAct/CORUM) [PMID 12110673, 14681455, 25938092, 26297831]; MT-ATP8 (IntAct/CORUM) [PMID 12110673, 14681455, 25938092, 26297831].